# FGFR1 ligand binding and activation

Organism: Homo sapiens
Source: Harmonizome dataset Reactome Pathways 2024
Set type: pathway
Association: protein-pathway associations from curated pathways
Measurement: association by literature curation

Genes (18):
TGFBR3, FGF4, FGF8, FGF22, FGF2, KL, FGF17, FGF9, FGF20, FGF1, FGF6, FGF5, FGFR1, GIPC1, FGF23, FGF10, ANOS1, FGF3

Link: https://reactome.org/PathwayBrowser/#/R-HSA-190242
